# PMC9252425-Table 2.xlsx-2D MYB annotation-Unnamed 3 MYB

Organism: Homo sapiens
Source: Enrichr library Rummagene transcription factors
Set type: gene sets mined from supplementary tables of open-access papers
Resource: https://rummagene.com/

Genes (11):
- PSMD1 (proteasome 26S subunit, non-ATPase 1)
- RPS13 (ribosomal protein S13)
- RPS16 (ribosomal protein S16)
- RPS18 (ribosomal protein S18)
- RPS19 (ribosomal protein S19)
- RPS20 (ribosomal protein S20)
- RPS21 (ribosomal protein S21)
- RPS23 (ribosomal protein S23)
- RPS24 (ribosomal protein S24)
- RPS25 (ribosomal protein S25)
- RPS5 (ribosomal protein S5)

Study: PMC9252425
